Relations of Homo sapiens CCT3 in MSigDB transcription factor motif sets, through Pathway Commons

CCT3 has its expression controlled by HSF1; HSF2; NRF1; SP1.